# cytoplasmic ubiquitin ligase complex

Organism: Macaca mulatta
Source: Gene Ontology annotations
Aspect: cellular component
Evidence codes: IEA electronic annotation

A ubiquitin ligase complex found in the cytoplasm.

Genes annotated directly (3):
- HDAC6 (histone deacetylase 6): part of, IEA
- PLAA (phospholipase A2 activating protein): part of, IEA
- VCP (valosin containing protein): part of, IEA

Further genes annotated to more specific terms (11):
OS9, SEL1L, F6XRN0, UBE2J1, FAM8A1, VHL, ELOB, ERLEC1, SYVN1, HERPUD1, A0A5F8A1N8

Identifier: GO:0000153
Parent terms: is a ubiquitin ligase complex; part of cytoplasm
Child terms with annotated genes: ER ubiquitin ligase complex (7); VCB complex (4)
